GO term: fibroblast growth factor receptor binding
Species: Gallus gallus
Database: Gene Ontology annotations
Description: Binding to a fibroblast growth factor receptor (FGFR).
Identifier: GO:0005104
Synonyms: FGF receptor binding; FGFR binding
Parent terms: is a growth factor receptor binding
Child terms with annotated genes: type 1 fibroblast growth factor receptor binding (2); type 2 fibroblast growth factor receptor binding (2)
Aspect: molecular function
Evidence codes: IBA biological aspect of ancestor; IEA electronic annotation; ISS sequence or structural similarity

Genes annotated directly (2):
- FGF19 (fibroblast growth factor 19): enables, IEA; IBA
- FGF1 (fibroblast growth factor 1): enables, ISS; IBA

Genes annotated directly: enables, IEA (6):
FLRT2 FGF23 FGF10 KLB FLRT1 FLRT3

Genes annotated directly: enables, IBA; IEA (4):
- A0A8V0XH48
- FRS2 (fibroblast growth factor receptor substrate 2)
- FRS3 (fibroblast growth factor receptor substrate 3)
- KL (klotho)

Genes annotated directly: enables, IBA (8):
- FGF2 (fibroblast growth factor 2)
- FGF4 (fibroblast growth factor 4)
- FGF6 (fibroblast growth factor 6)
- FGF3 (fibroblast growth factor 3)
- FGF9 (fibroblast growth factor 9)
- FGF16 (fibroblast growth factor 16)
- FGF22 (fibroblast growth factor 22)
- FGF20 (fibroblast growth factor 20)

Further genes annotated to more specific terms (1):
FGF8
